disposal
Homo sapiens, Harmonizome dataset GeneRIF Biological Term Annotations

Set type: biological term
Association: gene-biological term associations from literature-supported statements describing functions of genes
Measurement: association by literature curation

Genes (26):
- BACE1 (beta-secretase 1)
- INS (insulin)
- SYVN1 (synoviolin 1)
- TRIM13 (tripartite motif containing 13)
- DIAPH3 (diaphanous related formin 3)
- IL6 (interleukin 6)
- HMGA1 (high mobility group AT-hook 1)
- DNASE1 (deoxyribonuclease 1)
- PCSK9 (proprotein convertase subtilisin/kexin type 9)
- SLC2A4 (solute carrier family 2 member 4)
- IGFBP1 (insulin like growth factor binding protein 1)
- DGAT1 (diacylglycerol O-acyltransferase 1)
- IRS1 (insulin receptor substrate 1)
- GCG (glucagon)
- IL1B (interleukin 1 beta)
- IGFBP3 (insulin like growth factor binding protein 3)
- SGCA (sarcoglycan alpha)
- VEGFA (vascular endothelial growth factor A)
- PLTP (phospholipid transfer protein)
- CAPN10 (calpain 10)
- OPRM1 (opioid receptor mu 1)
- IGF1 (insulin like growth factor 1)
- MIR150 (microRNA 150)
- XBP1 (X-box binding protein 1)
- OS9 (OS9 endoplasmic reticulum lectin)
- ATP5PO (ATP synthase peripheral stalk subunit OSCP)
